# PE(20:1(11Z)/20:5(5Z,8Z,11Z,14Z,17Z))

Organism: Homo sapiens
Source: Harmonizome dataset HMDB Metabolites of Enzymes
Set type: metabolite
Association: protein-metabolite associations by manual literature curation
Measurement: association by literature curation

Genes (42):
PLSCR5 PLA2G12B SELENOI PLA2G2D PLD4 PEMT ABHD4 PLA2G10 ATP8B1 PLD3 PLSCR1 PEBP1 PISD PLA2G3 PLA2G4A ATP10D PLA2G6 PEBP4 PLTP ATP8B2 PLA2G4B ATP10B ATP11A ATP11B PLA2G2E
CEPT1 PLA2G1B ATP8B3 ATP8A1 PLD1 PLSCR2 PLSCR4 ATP9A PLD2 PLSCR3 PLA2G2F PLA2G5 ATP11C ATP8A2 NAPEPLD ATP10A ATP8B4

Link: http://www.hmdb.ca/metabolites/HMDB09269
